# proteasome accessory complex

Organism: Bos taurus
Source: Gene Ontology annotations
Aspect: cellular component
Evidence codes: IEA electronic annotation; ISS sequence or structural similarity

A protein complex, that caps one or both ends of the proteasome core complex and regulates entry into, or exit from, the proteasome core complex.

Genes annotated directly (6):
- PSMC3 (proteasome 26S subunit, ATPase 3): part of, IEA
- PSMC6 (proteasome 26S subunit, ATPase 6): part of, IEA; ISS
- PSMD1 (proteasome 26S subunit, non-ATPase 1): part of, IEA
- PSMD14 (proteasome 26S subunit, non-ATPase 14): part of, IEA
- PSMD5 (proteasome 26S subunit, non-ATPase 5): part of, IEA; ISS
- PSMD8 (proteasome 26S subunit, non-ATPase 8): part of, IEA; ISS

Genes annotated directly: part of, ISS; IEA (5):
- PSMC4 (proteasome 26S subunit, ATPase 4)
- PSMD2 (proteasome 26S subunit ubiquitin receptor, non-ATPase 2)
- PSMD3 (proteasome 26S subunit, non-ATPase 3)
- PSMC5 (proteasome 26S subunit, ATPase 5)
- PSMD13 (proteasome 26S subunit, non-ATPase 13)

Genes annotated directly: part of, ISS (5):
PSMC2, PSMD12, PSMD6, PSMD4, PSMD11

Further genes annotated to more specific terms (8):
- PSME1 (proteasome activator subunit 1)
- PSME3 (proteasome activator subunit 3)
- PSMD9 (proteasome 26S subunit, non-ATPase 9)
- PSME2 (proteasome activator subunit 2)
- PSMD7 (proteasome 26S subunit, non-ATPase 7)
- ADRM1 (ADRM1 26S proteasome ubiquitin receptor)
- PSMD10 (proteasome 26S subunit, non-ATPase 10)
- SEM1 (SEM1 26S proteasome subunit)

Identifier: GO:0022624
Parent terms: is a protein-containing complex; part of proteasome complex; part of intracellular anatomical structure
Child terms with annotated genes: proteasome regulatory particle (19); proteasome activator complex (3)
